lens
Homo sapiens, Harmonizome dataset TISSUES Text-mining Tissue Protein Expression Evidence Scores

A highly transparent biconvex lens-shaped or nearly spherical body in the eye that focuses light rays (as upon the retina). (BRENDA Tissue and Enzyme Source Ontology, BTO_0000723)

Set type: tissue
Association: protein-tissue associations from automated text-mining of biomedical literature
Measurement: association by text-mining

Genes (743):
CRYAA, CRYGS, MIP, GJA8, BFSP2, GJA3, CRYAB, CRYBB1, AKR1B1, FOXE3, CRYBB2, LIM2, PSIP1, CRYGC, ELANE, CRYGD, CRYBA2, PAX6, LAMA3, GJA1, FGF1, FN1, CRYGB, DNAH8, FYCO1,
TGFB1, TGFB2, FBN1, FGF2, DNASE2B, CRYBA1, HSF4, CDKN1C, CDH2, MAF, VSX2, NID1, LOXL1, MSRB1, CASP3, OPTC, PROX1, PITX3, ATP2B1, PCNA, CAT, CDH1, GJC1, CRYBB3, PRDX6,
GLRX2, GSR, SOX1, PEX19, LGSN, TJP1, NRL, SMAD2, CALM3, CALM2, CALM1, TBK1, DES, IGF1, FTL, DNTT, CDC34, PRIMPOL, PALM2AKAP2, LENEP, BAX, MYOC, CRYBA4, ATP2B2, GAPDH,
TMEM114, CAPN2, RHO, GPX1, EPHA2, LTBP1, ABL2, HSF2, AKT1, DECR1, CRYGA, MRGPRX3, MMP2, SOD2, AQP5, USP35, LAP3, SUOX, INS, FGFR1, SORD, FTH1, NPRL3, CRYZ, ANXA5,
GPX5, DNM2, MFRP, GPX4, GFAP, AQP1, UBE2A, NDUFA12, UBE2D2, SPARC, MAP1LC3B2, NHS, ATP11A, TMOD1, SMAD4, JUN, ALB, CLCN3, ILK, SRP68, ATP2B3, SLC12A7, HK1, MFAP2, RCVRN,
TGFB3, HLA-DQB2, CA2, MLEC, FBN2, SFRP2, GSTA4, WNT8B, CD44, ADAM9, SIX3, PTRH2, SLC16A12, CPNE6, KRT8, B3GAT1, GSTA2, TF, MAFB, GSTA1, VIM, E2F5, RLBP1, LTBP2, TXN,
PANX1, GALK2, SLC23A1, SMAD3, PROS1, CAV1, GSS, CRYGN, NR3C1, EPB41, AQP4, GSTA3, BFSP1, RAET1L, HMGA1, ANO8, SAG, COCH, PSMD6, UBE2G2, VCL, E2F2, BEST2, PALMD, NECTIN1,
UBE2B, MMP9, MSRA, COL4A3, NXNL1, GLB1, VSX1, PRX, BMP7, UBE2H, GPR137B, REST, ATF6, PEX7, ADCY2, FOS, AQP3, SPRY1, COL4A5, KRT12, KEAP1, NES, FGFR2, WNT6, PHRF1,
BCL2, G6PD, ADAMTS17, CARD17P, ASH1L, PRDX3, CDK5, HSPA4, DPP7, TERT, CAST, FOXC1, METTL3, DMPK, ENO2, ALDH1A1, P3H2, TP53, COL8A2, HMGN3, COL4A1, TENT5D, TBATA, GLRX, CTRL,
CIB2, CDKN1B, RBFOX1, TGFBR2, TPM1, CTSS, ATP2A3, AHNAK, NOTCH1, NOG, TRDMT1, MKLN1, TNC, CAPN3, NQO1, GGTLC2, VIP, RAC3, CYP1B1, BNIP3L, RAC1, ADAMTS10, ATF4, CETN3, DPT,
CP, CCDC80, NKG7, CPSF6, TDRD7, SRC, HSD11B1, BCAP29, PLEKHA7, TKT, XRCC1, EFNA3, MSRB3, DNAJB1, PART1, CAPN10, ACP3, AXL, RPL21, SPRY2, TET1, ADCY10, COL18A1, ASL, PPL,
SOX3, LUM, ANO3, PDP1, OCLN, PTMS, SRP72, ETFB, SLC12A6, PTBP2, SEBOX, CBS, TNF, FOXP2, EAF2, KLK15, RNGTT, HIVEP1, SDC2, C11orf40, ACTG1, MRPL13, EIF2AK3, KRT3, DDX39A,
MAB21L1, TGM2, CELF1, PARP1, FGFR3, MNX1, TXNRD1, AGPS, ANK2, UNC45B, GPR84, NOTCH2NLA, EDN1, NR2E3, NOTCH2, IPO5, ENO1, UBE2D4, PPP2R1B, MMUT, HPGDS, SHROOM3, MLXIPL, CCN2, NPR3,
SNPH, CHKB, IRF8, UBA52, WIPI1, MAF1, ACTB, CAPRIN2, CHMP4B, KIAA0586, SEPTIN8, PTGER4, UBE2E1, SLC25A29, STAU1, UBE2T, MSRB2, MGST1, RHOB, SLC4A4, APOD, SDC3, UBE2G1, NLRP4, NIN,
EZR, CREB1, GPR18, AQP2, GCNT4, MBNL2, TGFBR1, P2RY2, DNMT1, CTNNB1, UBE2E3, CASP9, ANK1, GSTM3, JAG1, HMGCR, AQP12A, PPP2R2B, TTR, CCL15, IDO1, STAT1, GALK1, PXN, ITGB1,
ERCC2, ARHGEF25, C1QTNF5, GRK1, FGF4, CPE, CASP6, ATG4B, JUP, SLC1A6, CA4, MRTFB, CSN1S1, OPN4, NCK2, THBS1, BOC, PASK, ITGB4, BCAR1, ISL2, MIOX, NPPC, CCNDBP1, MGST2,
SCG2, PPP2R1A, KDM5B, CDKN2A, MGAM, SLC7A11, CRYM, P3H1, PTCH1, H2AX, HMGN1, E2F3, CYP4V2, AQP7, MYLK, GCNT1, NDST2, IL1A, SLC6A6, MS4A3, CRIM1, ALDH7A1, MMP3, CCND1, WNT7B,
NCOA6, PSMB5, GCNT2, NLRX1, PRELP, ANO6, WNT3A, HSPB1, MIR184, BIN3, ANKRD1, PCYT1A, CHRDL2, ITGA3, CDK11A, GDF15, BCAR3, GRAP2, HMGN2, WNT8A, MIR31, ACOT7, MIR222, SPPL3, CHKA,
WNT9A, RYR1, MBNL1, WNT16, NPTXR, LIG3, TPT1, SLC2A14, AQP11, P2RX2, AQP10, TEN1, UBB, MSN, PIKFYVE, ATG3, MYC, PPP2CB, AREG, TPI1, PPP1CB, SMARCA5, SLC23A2, DKK2, MBTPS2,
ARHGDIA, WNT5B, SOX13, ZEB2, CDK8, ELOVL6, PISD, YY1, PPP1CA, WNT2B, RNH1, CD1E, COASY, GALT, DKK3, XPNPEP1, CBR1, WNT7A, COIL, ERF, PRCD, PTGDS, OPTN, CLNS1A, CA12,
CFTR, CDH11, COL9A1, SIX5, MYL9, GNAZ, LRRC25, CHRD, BEST1, SLC16A8, HEPH, SLC13A3, CTNND1, WASH7P, SP3, WASHC1, ADRA2A, FCGRT, WASH6P, MINK1, HADHA, NOL3, ABCB4, EYA2, DAXX,
AQP6, EFNA5, SREBF2, NLN, OPLAH, NID2, RDH5, RPE65, NRCAM, LTBP3, HADHB, HSD17B10, DOCK5, GUCY2C, HSD11B2, PRSS50, NPR1, CALCB, GJB6, SLCO2A1, ADRB2, EPHB3, KCNN3, TPM3, TBPL1,
NPS, CTNNA2, EPHA4, GTF3A, ACADVL, PTGS2, WNT5A, CLIC1, PRDX5, LMNB2, GNB3, GPR55, APEH, ATOH7, CBX5, NHERF1, GJB3, SYP, NOTO, MTNR1A, SGK1, FZD8, OGA, PHB1, BMPR1A,
MTNR1B, POU4F3, DVL3, KCNMA1, EFNA2, AANAT, BTG3, AKAP17A, DKK1, ARHGEF7, SPSB1, CD63, LDHB, SEPTIN4, TMOD4, CD74, SLC12A1, NECTIN2, CYB5A, EGFR, TGM1, ADGRL3, PLCG1, NKD1, KLF6,
LDHC, TBP, ASPH, ETNK1, MTO1, NR3C2, TNMD, OSCAR, CTNNA1, CD53, PALS1, FPR1, SMARCA4, TUB, CELF2, CDK1, NUMA1, SPDEF, ADORA2A, SMAD9, CD6, UBE2L3, PHB2, FZD6, PTCH2,
SERPINH1, IMPA1, SFRP5, SLC6A7, SRRM2, CUL1, H2AC7, H2AC14, H2AC12, CTTN, H2AJ, BMPR2, COA8, MACROH2A2, GNA15, RDX, NLE1, H2AC17, H2AB2, H2AB1, H2AZ2, MIR26B, H2AC11, ZEB1, SPTAN1,
GADD45A, AFDN, PYCR1, GNA11, CHD7, FOXO4, HSF1, UHRF1, H2AC4, H2AC8, PRKG1, DOCK1, ELAVL2, BNC1, GALR1, ITGA5, STK39, FLVCR2, CRABP1, TGS1, MPIG6B, NDST1, ITGB8, PLA2G4A, POMP,
EDA, ITGB6, BCL2L1, CNMD, CDC42, TXNIP, TIMP3, MACROH2A1, KRT7, DVL2, MCHR1, SCRIB, NBN, PDGFRB, BMPR1B, ANXA2, LMNA, OPRK1, CLDN1, UBE2I, EDNRA, HMOX1, TIMP2, ADAM23, CLDN7,
CDK2, CD37, ITGB7, STX8, CXCL6, HAS3, ELL, DFFA, ITGA6, HIPK2, GNG8, MAP1LC3B, MEIS2, BMP2K, AQP8, SDHAF2, ACVR1, FGF8, CALD1, PXDN, FABP7, DUT, PDGFRA, MATN1, MLANA,
DACH1, TFPI2, IDS, FBLL1, SMAD7, SLC1A7, NPPB, SPAG7, PFKM, CDON, ARNT, KCNN4, TYRO3, GLO1, PTTG1, PLEC, NGB, MIRLET7C
